Gene list: FOXA1 (part 4 of 4)
Species: Homo sapiens
Database: Harmonizome dataset ENCODE Transcription Factor Targets
Description: forkhead box A1. This gene encodes a member of the forkhead class of DNA-binding proteins. These hepatocyte nuclear factors are transcriptional activators for liver-specific transcripts such as albumin and transthyretin, and they also interact with chromatin. Similar family members in mice have roles in the regulation of metabolism and in the differentiation of the pancreas and liver. [provided by RefSeq, Jul 2008] (NCBI Entrez Gene Database, 3169)
Link: http://www.ncbi.nlm.nih.gov/gene/3169
Set type: transcription factor
Association: target gene-transcription factor associations by binding of transcription factor near transcription start site of gene
Measurement: transcription factor DNA-binding by ChIP-seq

Genes, continued:
SART3, SASH1, SASS6, SAT1, SAT2, SATB1, SATB2, SAV1, SAXO2, SAXO6, SAYSD1, SBDS, SBDSP1, SBF2, SC5D, SCAF1, SCAF11, SCAF8, SCAI, SCAMP1, SCAMP3, SCAMP4, SCAMP5, SCAND1, SCAND2P,
SCAND3, SCAP, SCARA3, SCARB1, SCARNA13, SCARNA16, SCARNA2, SCARNA27, SCARNA6, SCCPDH, SCD, SCGB1D2, SCGB2A1, SCGB2A2, SCGB2B2, SCGB2B3P, SCGN, SCHIP1, SCIN, SCLY, SCMH1, SCML1, SCML4, SCN1A, SCN3A,
SCN9A, SCNM1, SCNN1A, SCNN1G, SCO1, SCO2, SCP2, SCPEP1, SCRIB, SCRN1, SCRN2, SCRN3, SCRT1, SCRT2, SCYL2, SCYL3, SDAD1, SDC1, SDC2, SDC4, SDCBP, SDCBP2, SDCCAG8, SDE2, SDF2,
SDF2L1, SDF4, SDHA, SDHAF2, SDHAP1, SDHAP2, SDHB, SDHC, SDHD, SDK1, SDR16C5, SDR39U1, SDR9C7, SEC11A, SEC11C, SEC13, SEC14L1, SEC14L4, SEC14L5, SEC16A, SEC16B, SEC22A, SEC22B, SEC22C, SEC23A,
SEC23B, SEC23IP, SEC24A, SEC24B, SEC24B-AS1, SEC24C, SEC31A, SEC61A1, SEC61A2, SEC61B, SEC61G, SEC62, SEC63, SECISBP2, SECISBP2L, SECTM1, SEH1L, SEL1L, SELENBP1, SELENOF, SELENOH, SELENOI, SELENOK, SELENOM, SELENOO,
SELENOP, SELENOT, SELENOW, SELL, SEMA3C, SEMA3E, SEMA3F, SEMA4B, SEMA4C, SEMA4F, SEMA4G, SEMA6A, SEMA6C, SEMA7A, SENP1, SENP2, SENP3, SENP3-EIF4A1, SENP5, SENP6, SENP7, SENP8, SEPHS1, SEPHS2, SEPSECS,
SEPTIN10, SEPTIN11, SEPTIN12, SEPTIN2, SEPTIN7, SEPTIN7P2, SEPTIN7P9, SEPTIN9, SERBP1, SERF1A, SERF1B, SERF2, SERF2-C15ORF63, SERGEF, SERHL, SERINC1, SERINC3, SERINC4, SERP1, SERPINA1, SERPINA10, SERPINA11, SERPINA12, SERPINA3, SERPINA5,
SERPINA6, SERPINA7, SERPINB1, SERPINB6, SERPINB8, SERPINB9, SERPINC1, SERPIND1, SERPINE1, SERPINF1, SERPINF2, SERPING1, SERPINI1, SERTAD1, SERTAD2, SERTAD3, SERTAD4, SERTAD4-AS1, SESN1, SESN2, SESTD1, SET, SETBP1, SETD1A, SETD1B,
SETD2, SETD3, SETD4, SETD5, SETD6, SETD7, SETD9, SETDB1, SETDB2, SETX, SEZ6L2, SF1, SF3A2, SF3A3, SF3B1, SF3B2, SF3B4, SF3B5, SF3B6, SFI1, SFMBT1, SFMBT2, SFPQ, SFR1, SFSWAP,
SFT2D1, SFT2D2, SFTPA1, SFTPA2, SFXN1, SFXN2, SFXN3, SFXN5, SGCE, SGF29, SGK2, SGK3, SGMS1, SGMS2, SGO1, SGPL1, SGPP1, SGSM2, SH2B3, SH2D3A, SH2D4A, SH3BGR, SH3BGRL2, SH3BP1, SH3BP4,
SH3BP5L, SH3D19, SH3GL1, SH3GL3, SH3GLB1, SH3GLB2, SH3KBP1, SH3PXD2A, SH3RF1, SH3RF2, SH3TC1, SH3YL1, SHARPIN, SHB, SHC1, SHC2, SHC3, SHCBP1, SHF, SHH, SHISA2, SHISA9, SHLD1, SHLD2, SHLD2P1,
SHLD2P3, SHMT1, SHMT2, SHOC1, SHOC2, SHOX2, SHPK, SHPRH, SHROOM1, SHROOM2, SHROOM4, SHTN1, SIAH1, SIAH2, SIDT1, SIDT2, SIGLEC5, SIGLECL1, SIGMAR1, SIK1, SIK2, SIK3, SIKE1, SIL1, SIM2,
SIN3A, SINHCAF, SIPA1L2, SIPA1L3, SIRAL1, SIRAL2, SIRT1, SIRT2, SIRT4, SIRT5, SIRT7, SIT1, SIVA1, SIX2, SIX3, SIX4, SIX5, SKA1, SKA2, SKI, SKIC3, SKIC8, SKIDA1, SKIL, SKP1,
SKP2, SLAIN2, SLBP, SLC10A5, SLC11A1, SLC11A2, SLC12A2, SLC12A4, SLC12A6, SLC13A1, SLC13A2, SLC13A3, SLC13A5, SLC15A4, SLC16A1, SLC16A10, SLC16A11, SLC16A14, SLC16A3, SLC16A5, SLC16A6, SLC16A9, SLC17A1, SLC17A2, SLC17A4,
SLC17A5, SLC17A9, SLC18B1, SLC19A2, SLC19A3, SLC19A4P, SLC1A4, SLC1A5, SLC20A1, SLC20A2, SLC22A1, SLC22A10, SLC22A23, SLC22A25, SLC22A3, SLC22A4, SLC22A5, SLC22A7, SLC22A9, SLC23A1, SLC23A2, SLC25A10, SLC25A11, SLC25A12, SLC25A13,
SLC25A14, SLC25A15, SLC25A16, SLC25A19, SLC25A20, SLC25A21, SLC25A23, SLC25A24, SLC25A25, SLC25A28, SLC25A29, SLC25A3, SLC25A30, SLC25A32, SLC25A33, SLC25A35, SLC25A36, SLC25A37, SLC25A38, SLC25A39, SLC25A40, SLC25A44, SLC25A45, SLC25A46, SLC25A48,
SLC25A51, SLC25A53, SLC25A6, SLC26A1, SLC26A2, SLC26A5, SLC26A6, SLC26A7, SLC27A1, SLC27A4, SLC27A5, SLC28A1, SLC28A3, SLC29A1, SLC29A2, SLC29A3, SLC29A4, SLC2A10, SLC2A12, SLC2A13, SLC2A2, SLC2A3, SLC2A4, SLC2A4RG, SLC2A5,
SLC2A8, SLC30A1, SLC30A10, SLC30A4, SLC30A5, SLC30A6, SLC30A7, SLC30A9, SLC31A1, SLC33A1, SLC33A2, SLC34A2, SLC34A3, SLC35A1, SLC35A2, SLC35A3, SLC35A4, SLC35A5, SLC35B1, SLC35B2, SLC35B4, SLC35D1, SLC35D2, SLC35E2A, SLC35E2B,
SLC35E3, SLC35F2, SLC35F4, SLC35F5, SLC35F6, SLC35H1, SLC36A1, SLC36A4, SLC37A1, SLC37A4, SLC38A1, SLC38A10, SLC38A12, SLC38A2, SLC38A3, SLC38A5, SLC38A6, SLC38A7, SLC38A8, SLC38A9, SLC39A1, SLC39A10, SLC39A11, SLC39A13, SLC39A14,
SLC39A3, SLC39A6, SLC39A8, SLC39A9, SLC3A1, SLC3A2, SLC40A1, SLC41A1, SLC41A2, SLC43A1, SLC43A2, SLC43A3, SLC44A1, SLC45A3, SLC45A4, SLC46A1, SLC47A1, SLC48A1, SLC49A3, SLC49A4, SLC4A1, SLC4A11, SLC4A1AP, SLC4A2, SLC4A7,
SLC50A1, SLC51A, SLC51B, SLC52A2, SLC52A3, SLC5A10, SLC5A2, SLC5A3, SLC5A6, SLC5A9, SLC60A2, SLC61A1, SLC66A1, SLC66A2, SLC66A3, SLC68A1, SLC6A14, SLC6A15, SLC6A17, SLC6A2, SLC6A6, SLC71A1, SLC7A1, SLC7A11, SLC7A2,
SLC7A5, SLC7A5P1, SLC7A5P2, SLC7A6, SLC7A6OS, SLC7A7, SLC7A8, SLC7A9, SLC9A1, SLC9A2, SLC9A3-OT1, SLC9A5, SLC9A7, SLC9A8, SLC9B1, SLC9B2, SLC9D1, SLCO1A2, SLCO1B3, SLCO2A1, SLCO4C1, SLCO5A1, SLEAR, SLF1, SLF2,
SLFN12, SLFN5, SLIRP, SLIRP-OT1, SLIT2, SLIT3, SLITRK5, SLITRK6, SLK, SLMAP, SLMO2-ATP5E, SLTM, SLU7, SLX1A, SLX1A-SULT1A3, SLX1B, SLX1B-SULT1A4, SLX4, SLX4IP, SLX9, SMA4, SMAD1, SMAD2, SMAD3, SMAD4,
SMAD5, SMAD6, SMAD7, SMAD9, SMAGP, SMARCA1, SMARCA2, SMARCA4, SMARCA5, SMARCAD1, SMARCAL1, SMARCB1, SMARCC1, SMARCC2, SMARCD2, SMC1A, SMC1B, SMC2, SMC3, SMC4, SMC5, SMCHD1, SMCO4, SMCR8, SMDT1,
SMG1, SMG5, SMG7, SMG7-AS1, SMG8, SMIM11, SMIM14, SMIM15, SMIM19, SMIM20, SMIM26, SMIM29, SMIM5, SMIM8, SMIM9, SMN1, SMN2, SMPD1, SMPD2, SMPD3, SMPD4, SMPDL3A, SMPDL3B, SMURF1, SMYD2,
SMYD3, SMYD4, SMYD5, SNAI1, SNAI2, SNAI3, SNAP23, SNAP25, SNAP29, SNAP47, SNAPC1, SNAPC2, SNAPC3, SNAPC4, SNAPC5, SNAPIN, SNAR-A10, SNAR-A11, SNAR-A12, SNAR-A13, SNAR-A14, SNAR-A3, SNAR-A4, SNAR-A5, SNAR-A6,
SNAR-A7, SNAR-A8, SNAR-A9, SNAR-B1, SNAR-B2, SNAR-C1, SNAR-C2, SNAR-C3, SNAR-C4, SNAR-C5, SNAR-D, SNAR-E, SNCB, SNCG, SNHG1, SNHG10, SNHG11, SNHG12, SNHG15, SNHG20, SNHG28, SNHG29, SNHG3, SNHG32, SNHG5,
SNHG6, SNHG7, SNHG8, SNIP1, SNORA11B, SNORA13, SNORA14B, SNORA15, SNORA16A, SNORA17A, SNORA17B, SNORA20, SNORA21, SNORA24, SNORA26, SNORA36C, SNORA38, SNORA3A, SNORA3B, SNORA4, SNORA44, SNORA48, SNORA50C, SNORA52, SNORA57,
SNORA5B, SNORA6, SNORA60, SNORA61, SNORA63, SNORA67, SNORA70, SNORA70F, SNORA71D, SNORA71E, SNORA7A, SNORA80B, SNORA80E, SNORA84, SNORA9, SNORD101, SNORD104, SNORD110, SNORD115-47, SNORD115-48, SNORD12, SNORD121B, SNORD125, SNORD126, SNORD12B,
SNORD12C, SNORD139, SNORD15A, SNORD17, SNORD18A, SNORD19, SNORD1C, SNORD2, SNORD24, SNORD25, SNORD26, SNORD27, SNORD28, SNORD29, SNORD34, SNORD35A, SNORD35B, SNORD36B, SNORD42B, SNORD43, SNORD45A, SNORD45B, SNORD45C, SNORD46, SNORD48,
SNORD49A, SNORD49B, SNORD50A, SNORD50B, SNORD54, SNORD55, SNORD56B, SNORD58A, SNORD58B, SNORD59A, SNORD60, SNORD67, SNORD68, SNORD71, SNORD72, SNORD74, SNORD75, SNORD76, SNORD77, SNORD83B, SNORD87, SNRK, SNRNP200, SNRNP27, SNRNP35,
SNRNP40, SNRNP48, SNRNP70, SNRPA1, SNRPB, SNRPB2, SNRPC, SNRPD1, SNRPD2, SNRPD3, SNRPE, SNRPF, SNRPG, SNRPN, SNTB1, SNTB2, SNW1, SNX1, SNX10, SNX11, SNX13, SNX14, SNX15, SNX16, SNX17,
SNX18, SNX19, SNX2, SNX21, SNX24, SNX25, SNX27, SNX29, SNX3, SNX30, SNX33, SNX4, SNX5, SNX7, SNX8, SNX9, SOAT1, SOAT2, SOCS1, SOCS2, SOCS3, SOCS4, SOCS6, SOCS7, SOD1,
SOD2, SOD3, SON, SORBS1, SORBS2, SORBS3, SORD, SORL1, SOS1, SOS2, SOST, SOWAHB, SOWAHC, SOX12, SOX13, SOX14, SOX2, SOX4, SOX5, SOX9, SP1, SP100, SP110, SP140L, SP2,
SP3, SP4, SP5, SP9, SPA17, SPACA5, SPAG1, SPAG16, SPAG4, SPAG5, SPAG5-AS1, SPAG7, SPAG8, SPAG9, SPANXN3, SPART-AS1, SPAST, SPATA12, SPATA13, SPATA17, SPATA18, SPATA2, SPATA20, SPATA24, SPATA2L,
SPATA31D5P, SPATA6, SPATA6L, SPATA7, SPATS1, SPATS2L, SPC24, SPCS1, SPCS2, SPDEF, SPDL1, SPECC1, SPECC1L, SPEF1, SPEF2, SPEN, SPEN-AS1, SPG11, SPG21, SPG7, SPHK1, SPHK2, SPIC, SPIN3, SPIN4,
SPINT2, SPIRE2, SPMAP1, SPMIP10, SPMIP5, SPNS1, SPOCD1, SPOCK1, SPOCK2, SPOP, SPOPL, SPOUT1, SPPL2A, SPPL3, SPR, SPRED1, SPRED2, SPRING1, SPRR1A, SPRY1, SPRY2, SPRY4, SPRYD3, SPRYD4, SPRYD7,
SPSB3, SPTB, SPTBN1, SPTBN2, SPTLC1, SPTLC2, SPTLC3, SPTSSA, SPTSSB, SPX, SQLE, SQOR, SQSTM1, SRA1, SRARP, SRBD1, SRC, SRCAP, SRCIN1, SRD5A1, SRD5A3, SREBF1, SREBF2, SREK1, SREK1IP1,
SRF, SRFBP1, SRGAP1, SRGAP2B, SRGAP3, SRGN, SRI, SRP14, SRP19, SRP54, SRP68, SRP72, SRP9, SRPK1, SRPRA, SRRD, SRRM1, SRRM2, SRRM3, SRRM4, SRRT, SRSF1, SRSF11, SRSF2, SRSF3,
SRSF4, SRSF5, SRSF6, SRSF7, SRSF8, SRSF9, SRXN1, SS18, SS18L1, SS18L2, SSBP1, SSBP2, SSBP3, SSBP4, SSC4D, SSH2, SSNA1, SSPN, SSR1, SSR3, SSR4P1, SSRP1, SSTR2, SSU72, SSUH2,
ST18, ST20, ST20-AS1, ST20-MTHFS, ST3GAL1, ST3GAL3, ST3GAL4, ST3GAL5, ST3GAL6, ST6GAL1, ST6GAL2, ST6GALNAC1, ST6GALNAC2, ST6GALNAC4, ST6GALNAC6, ST7, ST7-AS1, ST7-OT4, ST8SIA1, STAG1, STAG2, STAG3L1, STAG3L2, STAG3L3, STAG3L4,
STAM, STAM2, STAMBP, STAMBPL1, STAP2, STAR, STARD10, STARD13, STARD3NL, STARD4, STARD5, STARD7, STARD9, STAT1, STAT2, STAT3, STAT5B, STAT6, STAU2, STBD1, STC2, STEAP1, STEAP1B, STEAP2, STEAP4,
STEEP1, STIL, STIM1, STIM2, STING1, STIP1, STK10, STK11, STK17A, STK17B, STK25, STK3, STK35, STK38L, STK39, STK4, STKLD1, STMN1, STMN3, STMP1, STOM, STOML1, STOML2, STON1, STON1-GTF2A1L,
STOX1, STPG1, STPG2, STRADA, STRADB, STRAP, STRBP, STRIP1, STRN, STRN3, STT3A, STT3B, STUB1, STUM, STX10, STX12, STX16, STX16-NPEPL1, STX18, STX19, STX2, STX3, STX4, STX5, STX6,
STX7, STX8, STXBP1, STXBP3, STXBP4, STXBP5L, STYX, STYXL1, SUB1, SUCLG1, SUCLG2, SUCO, SUDS3, SUFU, SUGCT, SUGP1, SUGT1, SUGT1P3, SULF1, SULT1A2, SULT1A3, SULT1A4, SULT1C2, SULT1C4, SULT1E1,
SULT2A1, SULT2B1, SULT6B1, SUMF1, SUMF2, SUMO1, SUMO1P3, SUMO2, SUN2, SUN5, SUOX, SUPT16H, SUPT20H, SUPT3H, SUPT4H1, SUPT5H, SUPT6H, SUPT7L, SUPV3L1, SURF1, SURF2, SURF4, SURF6, SUSD1, SUSD6,
SUV39H1, SUV39H2, SUZ12, SUZ12P1, SVIL, SVIP, SWAP70, SWI5, SWSAP1, SWT1, SYAP1, SYBU, SYCE2, SYCP2, SYCP2L, SYDE2, SYF2, SYK, SYN1, SYN3, SYNCRIP, SYNE2, SYNGAP1, SYNGR2, SYNGR4,
SYNJ1, SYNJ2, SYNJ2BP, SYNJ2BP-COX16, SYNM, SYNRG, SYP, SYPL1, SYS1, SYS1-DBNDD2, SYT1, SYT11, SYT17, SYT4, SYT5, SYT7, SYTL1, SYTL2, SYTL5, SYVN1, SZRD1, SZT2, TAAR2, TAB1, TAB2,
TAB3, TAC3, TAC4, TACC2, TACC3, TACO1, TACR1, TACR2, TACSTD2, TADA1, TADA3, TAF1, TAF10, TAF11, TAF12, TAF15, TAF1B, TAF1C, TAF1D, TAF2, TAF3, TAF4, TAF4B, TAF5, TAF5L,
TAF6, TAF8, TAF9, TAF9B, TAFA2, TAFA3, TAFA4, TAGLN, TAGLN2, TAL2, TALDO1, TAMM41, TANGO6, TANK, TAOK1, TAOK2, TAOK3, TAPBPL, TAPT1, TARBP1, TARBP2, TARDBP, TARP, TARS1, TARS2,
TAS1R1, TAS2R13, TAS2R19, TAS2R40, TAS2R60, TASOR, TASOR2, TATDN1, TATDN2, TATDN3, TAX1BP1, TBC1D10B, TBC1D12, TBC1D13, TBC1D14, TBC1D15, TBC1D16, TBC1D17, TBC1D19, TBC1D20, TBC1D22A, TBC1D22B, TBC1D23, TBC1D24, TBC1D25,
TBC1D2B, TBC1D3, TBC1D31, TBC1D3B, TBC1D3F, TBC1D3H, TBC1D4, TBC1D5, TBC1D9, TBCA, TBCB, TBCC, TBCCD1, TBCD, TBCE, TBCEL, TBCK, TBK1, TBKBP1, TBL1X, TBL1XR1, TBL1Y, TBL2, TBL3, TBP,
TBPL1, TBR1, TBX10, TBX18, TBX2, TBX3, TBX4, TBX6, TCAF1, TCAIM, TCEA1, TCEAL8, TCEANC2, TCERG1, TCF12, TCF25, TCF4, TCF7, TCF7L1, TCF7L2, TCFL5, TCHP, TCIM, TCIRG1, TCL6,
TCN2, TCOF1, TCP1, TCP11, TCP11L1, TCP11L2, TCTA, TCTN1, TCTN3, TDG, TDP1, TDP2, TDRD12, TDRD5, TDRD7, TDRG1, TDRKH, TEAD1, TEAD2, TEAD4, TEC, TECPR1, TECPR2, TECR, TEDC1,
TEFM, TEK, TEKT1, TEKT4P2, TELO2, TEN1, TEN1-CDK3, TENT2, TENT4A, TENT5A, TENT5B, TENT5C, TEP1, TEPSIN, TERC, TERF1, TERF2, TERF2IP, TES, TESK1, TESK2, TESMIN, TET1, TET2, TEX10,
TEX101, TEX14, TEX2, TEX261, TEX264, TEX9, TF, TFAM, TFAP2A, TFAP2C, TFAP2E, TFAP4, TFB1M, TFB2M, TFDP2, TFE3, TFEB, TFF1, TFF3, TFG, TFPI, TFPI2, TFPT, TFRC, TGDS,
TGFA, TGFB2, TGFB3, TGFBI, TGFBR1, TGFBR2, TGIF2, TGIF2-RAB5IF, TGM2, TGM3, TGOLN2, TGS1, THAP1, THAP10, THAP11, THAP12, THAP2, THAP4, THAP6, THAP7, THAP7-AS1, THAP8, THAP9, THBS1, THBS3,
THEM4, THEM6, THG1L, THNSL1, THOC1, THOC2, THOC3, THOC5, THOC6, THOC7, THOP1, THPO, THRA, THRAP3, THRB, THSD1P1, THSD7A, THUMPD1, THUMPD3, THYN1, TIA1, TICRR, TIFA, TIFAB, TIGD1,
TIGD2, TIGD3, TIGD5, TIGD6, TIMCC, TIMM10, TIMM10B, TIMM13, TIMM17A, TIMM17B, TIMM21, TIMM22, TIMM50, TIMM8B, TIMM9, TIMMDC1, TIMP2, TINAG, TINAGL1, TIPARP, TIPARP-AS1, TIPIN, TIPRL, TIRAP, TJP1,
TJP2, TJP3, TK1, TKFC, TLCD1, TLCD4-RWDD3, TLCD5, TLE1, TLE2, TLE3, TLE4, TLK2, TLL1, TLL2, TLN1, TLR1, TLX1, TLX1NB, TM2D1, TM2D2, TM2D3, TM4SF1, TM4SF5, TM7SF2, TM7SF3,
TM9SF1, TM9SF2, TM9SF3, TM9SF4, TMA16, TMBIM1, TMBIM4, TMBIM6, TMC4, TMC7, TMC8, TMCC2, TMCC3, TMCO1, TMCO4, TMCO6, TMED1, TMED10, TMED2, TMED3, TMED4, TMED6, TMED7, TMED7-TICAM2, TMED8,
TMEM100, TMEM101, TMEM105, TMEM106A, TMEM106B, TMEM106C, TMEM107, TMEM109, TMEM114, TMEM115, TMEM116, TMEM117, TMEM121, TMEM123, TMEM126A, TMEM126B, TMEM127, TMEM128, TMEM129, TMEM131L, TMEM132A, TMEM134, TMEM135, TMEM138, TMEM139,
TMEM140, TMEM141, TMEM143, TMEM144, TMEM14B, TMEM14C, TMEM150A, TMEM150C, TMEM151B, TMEM154, TMEM158, TMEM160, TMEM161B, TMEM165, TMEM167A, TMEM167B, TMEM168, TMEM169, TMEM17, TMEM170A, TMEM170B, TMEM177, TMEM179B, TMEM18, TMEM183A,
TMEM183BP, TMEM184A, TMEM184B, TMEM186, TMEM187, TMEM191C, TMEM192, TMEM198, TMEM198B, TMEM201, TMEM203, TMEM205, TMEM207, TMEM208, TMEM212, TMEM217, TMEM219, TMEM222, TMEM223, TMEM230, TMEM231, TMEM232, TMEM242, TMEM243, TMEM245,
TMEM248, TMEM25, TMEM250, TMEM256, TMEM256-PLSCR3, TMEM259, TMEM260, TMEM263, TMEM266, TMEM267, TMEM268, TMEM33, TMEM39A, TMEM39B, TMEM40, TMEM41A, TMEM41B, TMEM42, TMEM43, TMEM44, TMEM45A, TMEM45B, TMEM50A, TMEM50B, TMEM51,
TMEM51-AS1, TMEM52, TMEM54, TMEM59, TMEM60, TMEM63A, TMEM65, TMEM67, TMEM68, TMEM69, TMEM70, TMEM72-AS1, TMEM79, TMEM80, TMEM86B, TMEM87A, TMEM8B, TMEM9, TMEM91, TMEM94, TMEM95, TMEM97, TMEM98, TMF1, TMIGD1,
TMOD2, TMPO, TMPPE, TMPRSS12, TMPRSS13, TMPRSS4, TMPRSS7, TMSB10, TMSB4X, TMT1A, TMTC2, TMTC3, TMUB2, TMX2, TMX2-CTNND1, TMX4, TNFAIP1, TNFAIP3, TNFAIP8, TNFRSF10B, TNFRSF12A, TNFRSF19, TNFRSF21, TNFRSF6B, TNFSF10,
TNFSF15, TNFSF4, TNIK, TNIP2, TNK1, TNK2, TNKS, TNKS2, TNNT2, TNP2, TNPO1, TNPO3, TNR, TNRC18, TNRC6A, TNRC6B, TNS2, TNS3, TOB1, TOB2, TOE1, TOGARAM1, TOGARAM2, TOM1L1, TOM1L2,
TOMM20, TOMM20L, TOMM22, TOMM34, TOMM40, TOMM40L, TOMM5, TOMM6, TOMM7, TOMM70, TOP1, TOP1MT, TOP2A, TOP2B, TOP3A, TOP3B, TOP6BL, TOPBP1, TOPORS, TOR1A, TOR1AIP1, TOR1B, TOR2A, TOR4A, TOX3,
TOX4, TP53, TP53BP2, TP53I11, TP53I13, TP53I3, TP53INP1, TP53INP2, TP53RK, TP63, TPBG, TPCN1, TPCN2, TPD52, TPD52L1, TPD52L2, TPGS1, TPGS2, TPH1, TPI1P2, TPI1P3, TPK1, TPM1, TPM3, TPMT,
TPP1, TPP2, TPR, TPRG1L, TPRKB, TPRN, TPST1, TPT1, TPTE2P1, TPTE2P6, TPX2, TRA2A, TRA2B, TRADD, TRAF3IP2, TRAF3IP2-AS1, TRAF4, TRAF5, TRAF6, TRAF7, TRAFD1, TRAK2, TRAM1, TRAM2, TRAP1,
TRAPPC1, TRAPPC10, TRAPPC11, TRAPPC12, TRAPPC13, TRAPPC14, TRAPPC2B, TRAPPC2L, TRAPPC3, TRAPPC4, TRAPPC5, TRAPPC6A, TRAPPC6B, TRAPPC8, TRAPPC9, TRDMT1, TREM2, TREML1, TRERF1, TREX1, TRIAP1, TRIB1, TRIB2, TRIB3, TRIL,
TRIM11, TRIM13, TRIM14, TRIM15, TRIM17, TRIM23, TRIM24, TRIM25, TRIM28, TRIM3, TRIM33, TRIM34, TRIM37, TRIM4, TRIM41, TRIM44, TRIM46, TRIM47, TRIM5, TRIM58, TRIM59, TRIM6, TRIM6-TRIM34, TRIM62, TRIM63,
TRIM65, TRIM67, TRIM71, TRIM8, TRIM9, TRIOBP, TRIP10, TRIP11, TRIP12, TRIP13, TRIP4, TRIQK, TRMO, TRMT1, TRMT10C, TRMT112, TRMT13, TRMT1L, TRMT2A, TRMT44, TRMT5, TRMT6, TRMT61A, TRMT61B, TRMT9B,
TRMU, TRNAU1AP, TRNP1, TRNT1, TRPC4, TRPC4AP, TRPC6, TRPM6, TRPS1, TRPV6, TRUB1, TRUB2, TSACC, TSC1, TSC22D2, TSC22D4, TSEN15, TSEN2, TSEN34, TSEN54, TSFM, TSG101, TSGA10, TSGA10IP, TSGA13,
TSHZ1, TSHZ2, TSKU, TSLIG1, TSLIG2, TSLIG3A, TSLIG3B, TSLIG3C, TSN, TSNARE1, TSNAX, TSNAX-DISC1, TSNAXIP1, TSPAN12, TSPAN13, TSPAN14, TSPAN15, TSPAN17, TSPAN19, TSPAN33, TSPAN4, TSPAN5, TSPAN6, TSPAN7, TSPAN8,
TSPO2, TSPYL1, TSPYL2, TSPYL4, TSR1, TSR2, TSR3, TSSC4, TSSK6, TST, TSTD1, TSTD2, TTBK2, TTC1, TTC12, TTC13, TTC14, TTC16, TTC17, TTC19, TTC21A, TTC21B, TTC23, TTC23L, TTC28,
TTC3, TTC31, TTC32, TTC33, TTC36, TTC38, TTC39A, TTC39B, TTC39C, TTC4, TTC41P, TTC5, TTC7B, TTC8, TTC9C, TTF1, TTF2, TTI1, TTI2, TTK, TTL, TTLL1, TTLL11, TTLL12, TTLL4,
TTLL5, TTLL6, TTLL7, TTPA, TTPAL, TTR, TTTY4, TTTY4B, TTTY4C, TTYH2, TTYH3, TUBA1A, TUBA1B, TUBA1C, TUBA8, TUBAL3, TUBB2A, TUBB3, TUBB4B, TUBD1, TUBE1, TUBG1, TUBG2, TUBGCP2, TUBGCP5,
TUBGCP6, TUFM, TUFT1, TUG1, TULP3, TUSC1, TUT1, TUT4, TUT7, TVP23B, TVP23C, TVP23C-CDRT4, TWF1, TWF2, TWNK, TXLNA, TXLNG, TXN, TXNDC11, TXNDC12, TXNDC15, TXNDC16, TXNDC9, TXNIP, TXNL4A,
TXNL4B, TXNRD1, TYMP, TYRO3, TYROBP, TYW1, TYW1B, TYW3, TYW5, U2AF1, U2SURP, UAP1, UAP1L1, UBA1, UBA52, UBA6, UBA7, UBAC1, UBAC2, UBAC2-AS1, UBALD1, UBALD2, UBAP1, UBAP2L, UBASH3B,
UBB, UBC, UBE2A, UBE2B, UBE2C, UBE2D1, UBE2D2, UBE2D3, UBE2D4, UBE2E1, UBE2E2, UBE2E3, UBE2F, UBE2F-SCLY, UBE2G1, UBE2G2, UBE2I, UBE2J1, UBE2K, UBE2L6, UBE2N, UBE2O, UBE2Q1, UBE2Q2P1, UBE2Q2P2,
UBE2R2, UBE2T, UBE2V1, UBE2V2, UBE2W, UBE2Z, UBE3A, UBE3C, UBE3D, UBE4A, UBE4B, UBFD1, UBL5, UBL7, UBN1, UBN2, UBOX5, UBP1, UBQLN1, UBQLN2, UBQLN3, UBQLN4, UBR2, UBR5, UBR7,
UBTD1, UBXN1, UBXN10, UBXN2B, UBXN4, UBXN6, UBXN7, UBXN8, UCHL3, UCHL5, UCK1, UCK2, UCKL1, UCP2, UCP3, UFC1, UFD1, UFL1, UFM1, UFSP2, UGCG, UGDH, UGGT1, UGP2, UGT2A3,
UGT2B11, UGT2B15, UGT2B28, UGT2B4, UGT2B7, UHRF2, UIMC1, ULBP1, ULK1, ULK2, ULK3, ULK4, UMPS, UNC13C, UNC13D, UNC45A, UNC50, UNC5B, UNC5CL, UNC79, UNC93A, UNC93B1, UNCX, UNK, UPB1,
UPF2, UPF3B, UPK1A, UPK1B, UPK3B, UPP1, UQCC1, UQCC2, UQCC3, UQCC4, UQCC5, UQCC6, UQCR11, UQCRB, UQCRBP1, UQCRC1, UQCRC2, UQCRFS1, UQCRH, UQCRHL, UQCRQ, URAD, URB1, URB1-DT, URB2,
URGCP, URGCP-MRPS24, URM1, UROC1, UROD, UROS, USF2, USF3, USH2A, USHBP1, USO1, USP1, USP10, USP11, USP12, USP13, USP15, USP18, USP19, USP2, USP20, USP21, USP22, USP24, USP25,
USP28, USP3, USP30, USP31, USP32, USP33, USP34, USP35, USP36, USP37, USP38, USP4, USP40, USP42, USP43, USP45, USP48, USP49, USP5, USP53, USP54, USP6NL, USP7, USP8, USP9X,
USP9Y, USPL1, UST, UTP14C, UTP15, UTP18, UTP20, UTP23, UTP25, UTP3, UTP4, UTP6, UTS2B, UVRAG, UVSSA, UXT, VAC14, VAMP2, VAMP3, VAMP4, VAMP5, VANGL1, VAPB, VASN, VASP,
VAV2, VAX2, VCAN, VCF1, VCL, VCP, VCPIP1, VCPKMT, VDAC1, VDAC2, VDAC3, VDR, VEGFC, VEZF1, VEZT, VGF, VGLL1, VGLL4, VHL, VILL, VIP, VIPAS39, VIPR1, VIRMA, VIT,
VKORC1, VMA12, VMA21, VMA22, VMAC, VMO1, VMP1, VN1R10P, VNN1, VNN3P, VPS11, VPS13B, VPS13D, VPS18, VPS25, VPS26A, VPS26B, VPS26C, VPS28, VPS29, VPS33A, VPS35, VPS35L, VPS36, VPS37A,
VPS37B, VPS37C, VPS37D, VPS39, VPS45, VPS4A, VPS4B, VPS50, VPS53, VPS54, VPS72, VPS8, VPS9D1, VRK1, VRK2, VRK3, VSIG10, VSNL1, VSTM5, VTA1, VTCN1, VTI1A, VTI1B, VTN, VTRNA1-1,
VTRNA1-2, VTRNA1-3, VWA2, VWA3B, VWA5A, VWA5B2, VWA8, VWC2L, VWCE, VXN, WAC, WAPL, WARS1, WARS2, WASF1, WASF2, WASF3, WASH2P, WASH3P, WASH5P, WASH7P, WASHC1, WASHC2A, WASHC3, WASHC4,
WASHC5, WASL, WBP1, WBP11, WBP1L, WBP2, WBP4, WDFY1, WDFY2, WDFY3, WDFY3-AS2, WDHD1, WDPCP, WDR1, WDR11, WDR12, WDR13, WDR18, WDR19, WDR20, WDR24, WDR25, WDR26, WDR27, WDR3,
WDR31, WDR35, WDR36, WDR37, WDR38, WDR4, WDR41, WDR43, WDR45, WDR45B, WDR48, WDR5, WDR53, WDR55, WDR59, WDR5B, WDR6, WDR62, WDR70, WDR73, WDR74, WDR75, WDR77, WDR81, WDR83OS,
WDR86, WDR87, WDR89, WDR90, WDSUB1, WDTC1, WEE1, WFDC2, WFDC3, WFS1, WHAMM, WHAMMP2, WHAMMP3, WHRN, WIPI1, WIPI2, WNK1, WNK4, WNT11, WNT2B, WNT4, WRAP53, WRN, WRNIP1, WSB1,
WSB2, WSCD2, WT1, WT1-AS, WTAP, WWC1, WWC2, WWC2-AS2, WWC3, WWOX, WWP1, WWP2, WWTR1, WWTR1-AS1, XAB2, XBP1, XDH, XG, XGY2, XKR7, XKR8, XKR9, XPC, XPNPEP1, XPO1,
XPO5, XPO6, XPO7, XPOT, XPR1, XRCC2, XRCC4, XRCC5, XRN1, XRN2, XRRA1, XTBD1, XXYLT1, XYLB, YAE1, YAF2, YAP1, YARS1, YARS2, YBEY, YBX2, YBX3, YDJC, YEATS2, YEATS4,
YES1, YIF1A, YIF1B, YIPF3, YIPF4, YIPF5, YIPF6, YJU2B, YKT6, YLPM1, YME1L1, YOD1, YPEL2, YPEL3, YPEL5, YRDC, YTHDC1, YTHDC2, YTHDF1, YTHDF2, YTHDF3, YWHAG, YWHAH, YWHAH-AS1, YWHAQ,
YWHAZ, YY1, YY1AP1, ZAP70, ZBBX, ZBED1, ZBED3, ZBED4, ZBED5, ZBED6, ZBED8, ZBED8L, ZBTB1, ZBTB10, ZBTB11, ZBTB14, ZBTB2, ZBTB20, ZBTB21, ZBTB25, ZBTB26, ZBTB34, ZBTB35, ZBTB37, ZBTB38,
ZBTB4, ZBTB40, ZBTB41, ZBTB42, ZBTB43, ZBTB44, ZBTB45, ZBTB49, ZBTB5, ZBTB6, ZBTB7B, ZBTB7C, ZBTB8A, ZC3H10, ZC3H11A, ZC3H12C, ZC3H13, ZC3H14, ZC3H15, ZC3H18, ZC3H3, ZC3H4, ZC3H6, ZC3H7A, ZC3H7B,
ZC3H8, ZC3HC1, ZCCHC10, ZCCHC14, ZCCHC17, ZCCHC2, ZCCHC3, ZCCHC4, ZCCHC7, ZCCHC8, ZCCHC9, ZCRB1, ZCWPW1, ZDHHC12, ZDHHC14, ZDHHC16, ZDHHC17, ZDHHC2, ZDHHC21, ZDHHC24, ZDHHC3, ZDHHC4, ZDHHC5, ZDHHC6, ZDHHC7,
ZDHHC9, ZEB1, ZEB1-AS1, ZER1, ZFAND1, ZFAND2A, ZFAND2B, ZFAND3, ZFAND4, ZFAND5, ZFAND6, ZFAS1, ZFAT, ZFC3H1, ZFHX2, ZFHX3, ZFHX4, ZFP1, ZFP14, ZFP3, ZFP30, ZFP36, ZFP36L1, ZFP36L2, ZFP37,
ZFP62, ZFP64, ZFP82, ZFP90, ZFP91, ZFP91-CNTF, ZFPL1, ZFPM1, ZFTA, ZFTRAF1, ZFX, ZFY, ZFYVE1, ZFYVE16, ZFYVE19, ZFYVE26, ZFYVE27, ZFYVE28, ZFYVE9, ZG16, ZG16B, ZGPAT, ZGRF1, ZHX1, ZHX1-C8orf76,
ZHX2, ZHX3, ZIC2, ZIM2, ZKSCAN1, ZKSCAN2, ZKSCAN8, ZMAT2, ZMAT3, ZMAT4, ZMIZ1, ZMIZ2, ZMPSTE24, ZMYM5, ZMYM6, ZMYND10, ZMYND11, ZMYND15, ZMYND8, ZNF10, ZNF100, ZNF101, ZNF107, ZNF12, ZNF124,
ZNF135, ZNF138, ZNF14, ZNF140, ZNF141, ZNF143, ZNF146, ZNF148, ZNF16, ZNF160, ZNF165, ZNF17, ZNF174, ZNF22-AS1, ZNF473CR, ZNF875, ZNG1A, ZNG1B, ZNG1C, ZNG1E, ZNG1F, ZNRD2
